ovulation cycle process (GO:0022602)
Mus musculus, miEAA, GO Annotations indirect mature

microRNAs (1):
- mmu-miR-503-5p
